pseudocleavage exaggerated early emb WBPhenotype:0001169
Caenorhabditis elegans, WormEnrichr library Phenotypes WormBase 2018

Set type: genes associated with a phenotype

Genes (14):
air-1 cdc-25.1 cogc-6 hmp-2 ify-1 K06A5.2 mbk-2 mel-28 par-5 phac-1 rga-3 syf-1 taf-5 tbg-1
